# TG(18:2(9Z,12Z)/14:1(9Z)/20:4(8Z,11Z,14Z,17Z))

Organism: Homo sapiens
Source: Harmonizome dataset HMDB Metabolites of Enzymes
Set type: metabolite
Association: protein-metabolite associations by manual literature curation
Measurement: association by literature curation

Genes (34):
APOA1, APOA4, APOA5, APOB, APOC3, APOE, CD36, CEL, CES1, CETP, CPT1A, CPT1B, CPT2, DGAT1, DGAT2, LIPA, LIPC, LIPE, LIPF, LIPG, LPL, MGLL, MOGAT1, MOGAT2, MOGAT3,
MTTP, P4HB, PLB1, PNLIP, PNLIPRP1, PNLIPRP2, PNPLA3, PNPLA4, SLC27A1

Link: http://www.hmdb.ca/metabolites/HMDB52511
